# LINC02864

Organism: Homo sapiens
Source: Enrichr library lncHUB lncRNA Co-Expression
Set type: genes whose expression correlates most with the named gene across public RNA-seq samples
Resource: https://amp.pharm.mssm.edu/lnchub/

Genes (100):
- GJB7 (gap junction protein beta 7)
- CSAG3 (CSAG family member 3)
- MAGEA9 (MAGE family member A9)
- UGGT1 (UDP-glucose glycoprotein glucosyltransferase 1)
- CABYR (calcium binding tyrosine phosphorylation regulated)
- FAM133A (family with sequence similarity 133 member A)
- SLC44A5 (solute carrier family 44 member 5)
- MAGEA10 (MAGE family member A10)
- TGIF2-RAB5IF (TGIF2-RAB5IF readthrough)
- RUMY3 (RUMY family member 3)
- LGSN (lengsin, lens protein with glutamine synthetase domain)
- NSUN2 (NOP2/Sun RNA methyltransferase 2)
- CTAG2 (cancer/testis antigen 2)
- CCDC169-SOHLH2 (CCDC169-SOHLH2 readthrough)
- PDIA6 (protein disulfide isomerase family A member 6)
- DDX53 (DEAD-box helicase 53)
- SFTA2 (surfactant associated 2)
- ZNF281 (zinc finger protein 281)
- MALSU1 (mitochondrial assembly of ribosomal large subunit 1)
- SLC16A14 (solute carrier family 16 member 14)
- RAB5IF (RAB5 interacting factor)
- POU6F2 (POU class 6 homeobox 2)
- ERO1A (endoplasmic reticulum oxidoreductase 1 alpha)
- MAGEA9B (MAGE family member A9B)
- NPLOC4 (NPL4 homolog, ubiquitin recognition factor)
- G6PD (glucose-6-phosphate dehydrogenase)
- BRDT (bromodomain testis associated)
- SLC35A2 (solute carrier family 35 member A2)
- AURKA (aurora kinase A)
- RFPL4B (ret finger protein like 4B)
- HMGB3 (high mobility group box 3)
- PGD (phosphogluconate dehydrogenase)
- MAGEA1 (MAGE family member A1)
- MAGEA2 (MAGE family member A2)
- AKR1C3 (aldo-keto reductase family 1 member C3)
- TKT (transketolase)
- COX7B2 (cytochrome c oxidase subunit 7B2)
- PNPT1 (polyribonucleotide nucleotidyltransferase 1)
- MAGEA2B (MAGE family member A2B)
- FTL (ferritin light chain)
- TGIF2LX (TGFB induced factor homeobox 2 like X-linked)
- C2orf68 (chromosome 2 open reading frame 68)
- SLC50A1 (solute carrier family 50 member 1)
- MAGEA3 (MAGE family member A3)
- AKR1C1 (aldo-keto reductase family 1 member C1)
- SLC38A9 (solute carrier family 38 member 9)
- FURIN (furin, paired basic amino acid cleaving enzyme)
- IGF2BP1 (insulin like growth factor 2 mRNA binding protein 1)
- ARID3A (AT-rich interaction domain 3A)
- DCAF8L2 (DDB1 and CUL4 associated factor 8 like 2)
- OR8G5 (olfactory receptor family 8 subfamily G member 5)
- SRXN1 (sulfiredoxin 1)
- TXNRD1 (thioredoxin reductase 1)
- XAGE1B (X antigen family member 1B)
- MAGEA6 (MAGE family member A6)
- ATP6V1C2 (ATPase H+ transporting V1 subunit C2)
- BUB1 (BUB1 mitotic checkpoint serine/threonine kinase)
- GCLM (glutamate-cysteine ligase modifier subunit)
- KPNA7 (karyopherin subunit alpha 7)
- OR8A1 (olfactory receptor family 8 subfamily A member 1)
- TDG (thymine DNA glycosylase)
- MAGEA12 (MAGE family member A12)
- DARS2 (aspartyl-tRNA synthetase 2, mitochondrial)
- UGDH (UDP-glucose 6-dehydrogenase)
- HTATIP2 (HIV-1 Tat interactive protein 2)
- RUMY4 (RUMY family member 4)
- CNOT11 (CCR4-NOT transcription complex subunit 11)
- TPTE (transmembrane phosphatase with tensin homology)
- BRIX1 (biogenesis of ribosomes BRX1)
- NYAP2 (neuronal tyrosine-phosphorylated phosphoinositide-3-kinase adaptor 2)
- TMEM41B (transmembrane protein 41B)
- SAGE1 (sarcoma antigen 1)
- PPP4R3C (protein phosphatase 4 regulatory subunit 3C)
- CGN (cingulin)
- PDIA4 (protein disulfide isomerase family A member 4)
- RAD1 (RAD1 checkpoint DNA exonuclease)
- PTP4A1 (protein tyrosine phosphatase 4A1)
- ZDHHC9 (zDHHC palmitoyltransferase 9)
- CSAG1 (chondrosarcoma associated gene 1)
- CHML (CHM like Rab escort protein)
- TACC2 (transforming acidic coiled-coil containing protein 2)
- GCLC (glutamate-cysteine ligase catalytic subunit)
- GTSF1 (gametocyte specific factor 1)
- EML4 (EMAP like 4)
- AKR1C2 (aldo-keto reductase family 1 member C2)
- SOHLH2 (spermatogenesis and oogenesis specific basic helix-loop-helix 2)
- NAA11 (N-alpha-acetyltransferase 11, NatA catalytic subunit)
- TRIP13 (thyroid hormone receptor interactor 13)
- CSAG2 (CSAG family member 2)
- PSMD11 (proteasome 26S subunit, non-ATPase 11)
- IGF2BP3 (insulin like growth factor 2 mRNA binding protein 3)
- NQO1 (NAD(P)H quinone dehydrogenase 1)
- SPTSSA (serine palmitoyltransferase small subunit A)
- CT83 (cancer/testis antigen 83)
- NUP155 (nucleoporin 155)
- OR8G1 (olfactory receptor family 8 subfamily G member 1)
- SELENOI (selenoprotein I)
- INSL4 (insulin like 4)
- XAGE1A (X antigen family member 1A)
- SLC30A6 (solute carrier family 30 member 6)
